Organism: Homo sapiens
Source: Harmonizome dataset PFOCR Pathway Figure Associations 2023
Set type: pathway

Genes (15):
- ALAS2 (5'-aminolevulinate synthase 2)
- APOC1 (apolipoprotein C1)
- APP (amyloid beta precursor protein)
- BARX1 (BARX homeobox 1)
- BMP4 (bone morphogenetic protein 4)
- CAMK2B (calcium/calmodulin dependent protein kinase II beta)
- CD36 (CD36 molecule (CD36 blood group))
- FGFR3 (fibroblast growth factor receptor 3)
- FOXA2 (forkhead box A2)
- FOXA3 (forkhead box A3)
- HRAS (HRas proto-oncogene, GTPase)
- NUMBL (NUMB like endocytic adaptor protein)
- SLC30A3 (solute carrier family 30 member 3)
- STAT3 (signal transducer and activator of transcription 3)
- THRSP (thyroid hormone responsive)

Set: PMC1479345__F6
Pathway analysis (Pathway Figure Optical Character Recognition, )
Study: PMC1479345
Link: https://pfocr.wikipathways.org/figures/PMC1479345__F6.html
